# Potassium calcium-activated channel subfamily M regulatory beta subunits (KCNMB)

Organism: Homo sapiens
Source: HGNC gene groups

BK channels [potassium large conductance calcium activated channels] have a tetrameric structure. Each monomer of the channel-forming alpha subunit is the product of the KCNMA1 gene. Modulatory beta subunits (encoded by KCNMB1, KCNMB2, KCNMB3, or KCNMB4) can associate with the tetrametic channel.

Members (4):
- KCNMB4 (potassium calcium-activated channel subfamily M regulatory beta subunit 4)
- KCNMB3 (potassium calcium-activated channel subfamily M regulatory beta subunit 3)
- KCNMB2 (potassium calcium-activated channel subfamily M regulatory beta subunit 2)
- KCNMB1 (potassium calcium-activated channel subfamily M regulatory beta subunit 1)

Identifier: HGNC group 857
